Organism: Mus musculus
Source: miEAA, GO Annotations indirect mature

microRNAs (40):
- mmu-miR-1187
- mmu-miR-1198-5p
- mmu-miR-126a-3p
- mmu-miR-126a-5p
- mmu-miR-128-3p
- mmu-miR-155-5p
- mmu-miR-181a-5p
- mmu-miR-181d-5p
- mmu-miR-1894-5p
- mmu-miR-18a-5p
- mmu-miR-199a-3p
- mmu-miR-208a-5p
- mmu-miR-24-3p
- mmu-miR-26a-5p
- mmu-miR-27a-3p
- mmu-miR-27b-3p
- mmu-miR-297b-3p
- mmu-miR-3095-5p
- mmu-miR-30c-5p
- mmu-miR-324-3p
- mmu-miR-3473c
- mmu-miR-34b-5p
- mmu-miR-450b-5p
- mmu-miR-452-5p
- mmu-miR-466a-3p
- mmu-miR-466a-5p
- mmu-miR-466d-3p
- mmu-miR-466d-5p
- mmu-miR-466e-3p
- mmu-miR-466e-5p
- mmu-miR-466i-5p
- mmu-miR-466k
- mmu-miR-466l-3p
- mmu-miR-466l-5p
- mmu-miR-466p-5p
- mmu-miR-467g
- mmu-miR-5101
- mmu-miR-511-3p
- mmu-miR-692
- mmu-miR-9-5p

microRNA set: myeloid leukocyte differentiation (GO:0002573)
